T cell antigen processing and presentation (GO:0002457)
Mus musculus, miEAA, GO Annotations indirect mature

microRNAs (2):
- mmu-miR-124-3p
- mmu-miR-3065-5p
